Organism: Homo sapiens
Source: Alliance of Genome Resources disease annotations
Evidence codes: IAGP association of genotype and phenotype

Associated genes (1):
- AXIN1 (axin 1): implicated, IAGP

Further genes annotated to more specific terms (2):
TMEM53, SOST

Disease: craniodiaphyseal dysplasia
An osteosclerosis that results in increased calcium concentration located in skull which decreases the size of cranium foramina and cervical spinal canal.
Identifier: DOID:0080032
Parent terms: is a osteosclerosis; is a Craniofacial Abnormalities
Child terms with annotated genes: autosomal dominant craniodiaphyseal dysplasia (1); craniotubular dysplasia Ikegawa type (1)
